Organism: Homo sapiens
Source: ChEA3 tissue library, urinary
Content: genes co-expressed with the factor in samples of this tissue

Co-expressed genes (300):
TOPORS, MAK16, DYNC1LI1, PWWP2A, PPAT, SRP72, KPNA3, PRPF40A, WAPL, CNOT7, MSANTD4, MTF2, KIF2A, ABRAXAS2, SLC39A10, ZC3H15, DDX50, SNW1, NUFIP1, NDUFAF7, GTF2E1, NUP54, FIP1L1, G3BP2, YTHDF2,
SIRT1, KBTBD8, SNRNP27, RBM27, NRBF2, RSBN1, DESI2, AP1S2, XRN2, NECTIN3, CWC22, WDCP, CCNJ, FXR1, PUS7, ZNF670, NLN, CEBPZ, DIMT1, SMC3, MACIR, ADCYAP1R1, ASF1A, STRBP, FBXO30,
RRP15, MOB4, ZNF644, SLC16A1, TBPL1, ZCCHC10, ZFR, DDX20, OSBPL11, COMMD2, DARS1, SP4, WDR43, INTS13, TENT4B, APPL1, DHX36, SLC36A4, CEP170, NOC3L, TMA16, RPF2, NRAS, UBE2N, PSMA3,
SRP54, PPP2R2A, COPS4, FBXO45, LYAR, TAF5, TAF4B, PPP2R5E, SDAD1, GORAB, GSPT2, UBLCP1, TIPRL, JARID2, PPP4R2, SMARCAD1, DCUN1D5, RPF1, KLHL23, SMNDC1, ABCE1, PSMD12, EEF1E1, CHIC2, SMARCA5,
GTF2A1, ZUP1, UBE2G1, ZNF35, PPP4R3A, PSMD1, KCMF1, COPS2, MTMR9, NEDD1, GTF2F2, PSMC6, DNAJA2, LRRC40, AGPAT5, SET, SPAST, UBE2D1, FOXN2, GTPBP4, AKIRIN1, LIN9, UTP15, EXOC5, AGTPBP1,
TRPC1, CHAC2, CCDC112, ZDHHC22, CCDC43, SLC71A1, DBF4, RCHY1, POLR2B, C4orf46, POLR1F, C1orf52, LTV1, IPO7, PSMD14, ETF1, ZNF280B, TRMT10C, EIF3J, HNRNPR, PLAA, ZBTB24, CTC-487M23.8, NUDCD1, CDC73,
PHF20, USP1, THAP1, ZBTB39, WDR3, DNAJC2, E2F6, EXOSC9, BRIX1, EPRS1, IWS1, ARMC1, MSH2, GLMN, ANKRD13C, TTC27, BCAT1, KPNA4, RP11-80H18.3, DDX21, PNO1, SMAP1, OLA1, CWC27, ASNSD1,
MIER1, ANAPC10, C2orf69, MSH6, NAA15, ZNF280C, HYCC1, PUM3, TFB1M, DCAF1, SERBP1, CCDC117, AGPS, RTRAF, ALKBH8, MFAP1, MTHFD2, RIOK1, FKBP1B, NIFK, CHML, ENAH, ITPRIPL1, ARL13B, EMBP1,
PDCL, KPNA1, ZFP69B, RMI1, BZW1P2, NPM1, WDR44, MSANTD3-TMEFF1, RO60, LSM6, METTL5, NUDT11, PPP3CA, PPP2CA, ESF1, PLK4, UBE2K, SUPT16H, LRRC8D, PAK1IP1, EIF2S1, CTD-2021K4.1, ZBTB6, C18orf54, USP32,
ZKSCAN4, GOLT1B, TEX10, DHX15, BRAP, PPP1CC, ENOX2, ANP32E, PHF6, HAUS6, STK26, TRIM36, SUCO, METAP2, PPIL4, CDCA7L, PRIM1, ENOPH1, HAUS1, CSDE1, ATG4C, PPP2R3C, TSR1, LIN28B, SHISAL2B,
HOMER1, QKI, IGF2BP3, VRK1, ADSS2, DDX10, METTL14, ZFP1, CHN1, RP11-603J24.9, TRIM23, MAP3K7, SS18L2, FIGN, TAF9, RNF2, CSNK2A2, NANP, THOC7, STAG2, SEC24A, ZRANB2, IPO11, KANSL2, CHD1,
PALM2AKAP2, PAQR3, SYNCRIP, SSB, RBBP5, BEND4, AP1AR, ERC2, WDHD1, TXLNG, RAB3C, U2SURP, SIKE1, HMGXB4, ARL6IP6, MTMR2, NR6A1, GCC1, AMMECR1, MCUB, ACTL6A, POLR3D, BUB1B, HBS1L, ZNF92

Transcription factor: ZNF281 (zinc finger protein 281)
